Regulon: NAC076 binding targets (part 1 of 2)
Species: Arabidopsis thaliana
Database: Plant Cistrome DAP-seq (O'Malley et al. 2016)
Family: NAC
Product: NAC domain containing protein 76
GEO sample: GSM1925603
Assay: DAP-seq on native, methylated leaf genomic DNA
Peaks: 11748
Target rule: peak summit from 1,000 bp upstream to 200 bp downstream of the gene start

Genes with a peak near their start (3729):
SCE1, MAP65-2, SPL5, GDU2, TRFL4, BASL, AT1G10090, ADK1, AT1G15860, AT5G43790, AT1G61470, AT3G03847, AT5G44770, AT5G12236, AtPOT1a, AT3G48210, FKBP13, AT4G13210, AT3G11760, NUDT11, CAP1, NET4B, AT3G03852, LAG13, AT4G08760,
AT3G44006, AT2G25770, AT1G33710, UBQ11, AT4G30350, SEC15A, AT1G58230, ZAT11, OTP86, AT3G62270, AGL83, AT4G16095, AT4G28160, AT3G26130, RR20, AT3G28190, AT3G62840, AT2G17670, NAC090, AT5G46105, AT3G51270, AT2G42910, TRN2, AT4G36860, AT1G73655,
AT1G73040, AT5G39230, PHE1, NAC049, SERAT2;1, AT3G25490, EC1.3, AT3G10680, AT5G60310, AT3G54290, AT3G24710, AT3G25120, AT1G20170, AT1G19390, AT1G27595, AT1G69890, HT1, AT1G51890, AT2G05060, AT1G62170, AT5G09480, AT2G15640, AT3G01190, AT1G02380, AtRZ-1b,
AT3G24240, AT1G79640, AT5G20660, AT1G48400, OEP6, AT5G26730, AT3G14240, AT3G63320, AT3G51325, CES101, SK10, AT4G14530, AT1G64620, BIP3, AT5G15940, AT5G40140, IRX14-L, AT5G12300, HMT-1, VSR1, CYP96A11, RNS1, EDA36, AT1G75260, TBL3,
AT1G61450, EPR1, AT5G58110, AT4G11340, AT1G67410, AT5G02970, AT2G39630, AT4G10480, AT3G58877, AT2G46787, AT3G27050, AT4G24430, AT1G69680, AT1G73380, AT4G28380, AT3G12190, HCEF1, AT5G26114, CRK13, PAP6, AT1G33475, AT4G05494, SPS2F, SPT, BOR5,
AT4G15150, PTR5, AT4G29620, AT2G05786, AT3G57680, AT3G06330, AT2G34300, HDH, AT1G74620, AT2G42670, GolS4, AT1G48970, AOX1C, AT1G77550, AT1G75860, CML30, CID4, CERK1, AR401, AT4G02870, TDR1, ARABIDILLO-1, RPN1B, AT2G44400, AT3G16780,
AT3G15055, AT1G71140, AT2G16530, AT3G21570, MIR156h, AT1G09880, AT2G27060, emb2410, AT2G31990, GSL04, PUM19, MOL1, ATPXG2, ENODL3, AT2G37470, STP12, AT1G76580, ATLIG4, SMB, AT3G24450, AT5G55110, EXO70H1, ENODL14, AT1G35350, AT5G16420,
AT3G52550, AT5G05790, PSK1, AT5G18220, AT1G29100, AT5G60070, PERK5, AT3G16880, NAC077, AT2G44760, AT3G03140, AT1G49900, ChiC, AT1G78720, AT1G67590, AT3G13010, CDC25, LCR66, AT1G68500, AT3G62730, APX6, AT1G56670, AT5G44005, MUB6, AT5G25170,
AT3G43950, AT3G17530, AT2G23834, PERK14, AT3G44760, AT5G48730, RIC4, AT1G30757, AT4G39110, AT5G55150, MIF3, AT3G60075, AGL50, AT2G41473, AT3G21790, AT3G45330, CSLB03, AT3G15960, GTE3, AT5G08250, AT2G35410, AT5G48210, GLB3, AT2G40350, AT5G51110,
AT3G15040, AT5G09770, GulLO6, AT3G48237, AT3G43580, LOG5, WRKY49, AT1G14048, GLYI8, AT1G75090, RAB28, AT2G29520, CDKB2;1, CRF6, AT5G58300, AT3G15111, ABCI16, SHN1, AT4G26580, AT1G51720, NSP5, AT3G18050, AT5G06220, CNGC16, AT5G04170,
CYP71B23, CBSX3, AT3G58860, EDA35, SEC, AT5G51310, AT5G08090, AT4G18501, SDH1-2, AT5G25560, AT5G24940, AT2G26240, AT3G59240, AT5G62340, MIR777, AT2G19750, AT2G40095, AT5G14610, AT5G64780, AT5G62330, CHX3, AT3G60647, AT3G43623, AT3G03510, LIS,
AT5G40880, ARI11, AT2G15325, AHA10, AT4G11570, TAF14, AT4G18450, TON1A, CRK31, EXPA24, MEA, AT3G46870, AT4G20820, AT1G13200, AT5G37410, AT5G07610, AT2G32520, AT3G04660, AT4G03450, AT1G63510, PP2-B11, AT1G16260, AT1G31720, AT5G50230, AT2G34750,
ABCA2, NAC094, RUXF, DGAT3, DAN1, AT1G74800, AT3G20260, AT5G17650, AT1G49350, AT1G06330, AT2G32820, AT1G16560, AT3G14855, AT5G36190, AT5G19850, CBL, MTP11, AT5G10946, AT5G45320, AT4G14226, AT1G23050, HEMA2, RLK, AT5G37320, RALFL5,
AT4G36610, TOC33, AT1G55680, AT3G43431, AT3G16510, AT5G24080, VSR6, WDL1, AT4G30790, AT5G43460, AT5G57887, ZF2, AT4G23510, THAS1, AT3G19300, AHL1, AT5G66050, AT3G48790, CYP71B9, AT5G53635, AT4G09940, OFP4, NIK2, AT5G57700, AT1G76630,
TBL33, AT3G62097, AT5G26190, RALFL29, DRT112, AT4G16030, RAC2, SUC7, AT3G10430, AT4G36120, AT1G22290, FIP2, AT3G54520, AT1G26730, AT1G70420, TIM17-1, AT3G57020, AT4G24290, scpl29, AT4G02100, PQL3, AT1G04295, AT3G58820, PUB25, IQD10,
GLP10, AT2G41600, XIP1, AT1G75400, SKIP1, PIF4, AGP19, LPLAT2, VAMP724, TASIR-ARF, AT5G14690, UGT73B3, AT5G60285, AT1G29720, AT1G23040, AT5G67220, AT3G45965, SPK1, AT2G18721, smB, AT1G08160, DG1, AT1G57720, MAC5B, AT5G57960,
AT4G32080, AT2G15880, AT1G03320, AT4G16230, AT1G01180, AT2G24300, LigB, AT1G08790, AT5G13350, RR17, AT3G45310, AT1G61640, AT5G52420, TRFL8, U6-29, AT3G52760, AT1G10340, GH9B16, AT3G05130, AT3G18950, AT5G04730, AT3G49330, AT1G64890, AT5G53960, AT2G44390,
AT3G19620, AT1G08040, AT5G38490, UNE14, AT3G56230, AT1G44180, HAP13, UMAMIT7, AT5G64640, BBX9, AT4G19720, AT3G24260, AT4G40085, AT3G61950, CPK5, AT3G60090, BPS3, EXPA5, RHS16, AT2G37800, AT2G05330, AT5G17090, AT5G62580, CCL, AT1G74870,
AT1G30440, AT5G15570, AT3G25960, AT2G30942, AT3G57800, AT3G52900, RPS2, AT5G25840, CA2, AT5G58412, AT1G44120, AT5G24010, MCCA, AT4G33780, DHAR2, AT4G10596, AT2G45380, AT2G18840, PAP18, AT3G02650, TIM10, TPI, AT1G63190, AT5G05657, AT1G20100,
AT2G33620, DAR2, AT1G78280, AT4G24070, AT1G23510, AT4G28790, AT1G64910, AT1G68700, AT1G13840, AT1G54220, AT3G45390, RPK2, AT4G16235, AT2G21440, AUD1, EMB1865, AT3G63360, AT5G25475, AT5G57730, AT1G50970, AT5G05050, AT5G13845, ASE3, AT5G24000, AT1G18960,
AT3G59250, TPR12, CAT9, PP2-B10, BON2, AT1G48953, p24delta5, RBL, AT1G23560, AT4G09630, AT5G23170, CYL1, AT3G08670, AT3G63006, CP12-2, JLO, AT3G28570, MPK1, FHY1, TPPG, AT2G31345, AT1G77730, AT4G30030, AT2G41415, AT5G14011,
AT3G54410, AT5G61510, AT4G21770, G3Pp3, GLX2-4, AT3G60328, AT3G46500, TOP1BETA, AT3G50190, AT3G05990, AT2G28720, AT4G39700, SSL1, IQD31, AT5G44960, ACX5, AT1G69485, XCP2, AT5G07600, MYB36, AT2G37670, ERD7, AT5G57970, SAH7, TIL,
AT5G61890, AT2G26470, PI4K GAMMA 1, AT1G30910, AT3G07025, OFP17, AT1G28690, AT3G01430, AT1G77580, AT2G36355, AT1G20180, UXS3, AT4G33900, CYP76C4, AT3G56740, AT1G55805, BIO1, ENODL4, emb2731, NHL25, AT2G31370, AT3G15240, CLE10, AT3G52620, AT3G16210,
AT5G49320, AT5G42895, AT4G17713, AT5G64855, AT3G52330, AFO, AT2G21680, CRY2, AT1G26390, AT3G58020, GL2, DGK3, AT4G03290, AT5G29210, AT1G11362, PEX11D, AT1G15757, AT5G19440, AT5G02960, AT5G05370, C/VIF1, AT3G19615, AT3G13230, AT1G60640, AT1G18470,
AT5G38610, AT2G18720, AT1G01453, AT3G46690, AT4G01703, AT5G26740, AT1G66430, AT5G64220, CYP86C2, AT4G03150, PP2-B1, AT1G80620, AT1G75210, AT4G16050, AT2G40070, AT2G44130, AT5G20600, AT5G61880, AT1G70500, NF-YB3, AT3G52350, AT4G12380, IQD13, AT1G78940, NFU5,
RPC14, AT1G16270, AT4G12065, AT5G24880, DAR7, AT4G22758, HLS1, AT5G03452, GSTF4, AT5G40400, TUB6, AT5G51340, AT1G01305, AGP12, AT5G43520, AT3G49305, AT4G37022, DBR1, SMO1-1, AT4G33040, MAP65-8, AT4G31200, AT4G01895, AT5G65130, AT1G67855,
AT5G25050, AT3G62620, AT2G34580, AT1G56400, AT1G27850, AT3G30805, AT2G38570, URH2, AT5G64460, AT3G20710, ROP1, AT5G40180, AT4G12600, AT5G06790, AT1G02570, DEG3, AT4G24265, AT1G12850, AT2G28570, RABG3B, AT2G28770, AT3G25577, ABCG35, AT2G26610, AT1G14060,
AT5G18420, GDC1, AT5G39350, AT5G49640, AT1G04990, BCS1, HEMA1, AT3G22723, PARG2, AT1G72580, CLE22, AT3G51670, AT1G16000, CIP4, sks14, AT5G01030, AT4G09970, AT3G01313, BZIP28, AT1G70640, AT2G23100, AT2G18196, AT5G43450, AT5G24879, AT5G51530,
GSTU14, AT2G05812, AT5G10770, SIS3, URH1, AT5G66150, AT3G19274, XTH3, NRPD2B, AT3G21120, CIP1, AT3G48450, CBL2, AT4G15040, AT1G06645, AT1G22080, AT4G35510, AT3G47170, ECP63, AT4G18490, PUB26, SUVR2, AT5G27945, AT1G15760, OZF2,
CML42, AT1G58037, UMAMIT3, AT5G59732, AT1G62690, BGLU46, AT1G72900, AT5G65274, AT2G18860, U1A, AT1G65140, HWS, PCR11, EMB3006, AT4G38350, SETH1, AT3G24614, ABCD2, AT1G09820, AT1G64800, SGT, AT3G60380, CRF1, XTR6, AT4G16355,
AT4G08910, YSL2, EXLA1, PPa3, AT3G62850, AT1G26650, LON3, AT1G77270, WIH1, EXO70H4, AT1G57770, AT4G31570, BIG, APL, HAI1, AT1G72920, AT5G54760, ABIL1, AT4G38640, AT5G58990, CEP1, AT4G37860, AT2G17740, AT5G59055, AT3G57420,
AT2G31410, AT4G10507, AT5G01790, AT5G46440, AT1G67020, SR, AT3G45040, ROPGEF5, AT3G05327, AT4G36130, RHS19, AT3G27770, AT5G14860, AT5G46270, AT3G26910, AT3G04590, AT3G05460, XLG1, UGT73C2, AT2G15730, AT2G44580, HOS3-1, RD22, AT1G70782, AT5G48710,
AAE15, AT1G80520, AT5G58390, AT5G03810, HA8, AT1G19370, AT1G14970, AT3G25570, AT2G41410, AT4G39795, AT1G11240, HIS4, AT4G29110, AT3G59270, KAC2, AT2G28315, GLTP1, AT1G47680, AT4G11655, AT4G33490, LRX1, AT5G17850, AT5G10740, AT5G59540, AT5G10690,
TAP38, AT1G15350, AT1G51900, CYP96A2, AT5G05880, FUC1, RABE1c, AT3G14970, AT5G20885, THFS, PAC, 2-Cys Prx B, AT3G58220, AT5G41780, RDUF1, AT2G42370, AT5G19473, AT2G34224, AT2G32600, CYP71B34, AT4G34220, AT5G56880, AT5G16700, AT4G37660, AT5G25340,
AT3G25573, PGM3, AT5G50290, RTFL9, AT4G22592, PIPK11, RRA3, TBL43, AT1G21395, emb2394, AT4G05497, GDPD2, AT4G13200, AT5G19760, AT2G29930, AT3G20655, AT2G33320, AT1G33290, AT1G11520, AT4G30050, AT3G13680, AT2G37660, KINESIN-13A, TRM82, bZIP42,
AT2G33090, AT3G11600, MCCB, HVA22A, AT3G08490, AT4G34730, SP1L5, AT2G19210, AT1G15385, AT3G58340, RGF2, ABCA8, RFC1, AT1G65170, BUB3.2, AT5G24390, AT1G06925, AT5G61340, RPSAb, AT1G61420, MSS1, ERF8, CYP710A1, OPR2, RLP30,
AT3G08600, CLE16, AT5G56820, AT2G01023, AT3G51730, AT3G01250, AOX2, AT4G09300, AT3G63380, AT2G21670, TPR13, AT1G10800, GLR3.4, TIM50, UBQ12, NAC024, DPB, XIC, AT2G30840, CFM3A, AT5G04386, ASN3, ATDUF1, AT5G66070, AT1G20210,
TPP2, AT3G11385, ROPGEF9, ELP6, IDH-IV, APK2A, AT1G52220, RCI2A, AT1G76250, AT2G46620, BGLU31, NAC052, AT3G59110, AT2G42300, SRP2, AT3G23255, AT2G20784, AT1G53030, EMB2758, AT2G28970, SHH1, AT3G49055, AT2G03810, AT2G41770, AT5G54870,
TRM3, AT4G26380, AT4G04090, ABCC7, AT3G20978, FAH1, PUB17, CYP96A1, IAA29, AT2G43960, AT3G47400, AT4G15730, AT2G35945, AT5G01890, AT5G22850, AT3G24065, AT1G73875, PRMT10, CCD8, AT2G39865, AT1G32250, TRZ1, AT1G75060, AT2G38790, AT4G28290,
AT1G28870, AT1G24575, bZIP7, AT4G16720, AT3G13420, MEF22, AT3G01202, ACLB-2, TRXF2, QWRF4, AT5G55060, AT1G57630, AT3G12730, AT2G11778, bZIP68, AT2G30505, AT4G08740, AT2G20080, AT4G35985, AT2G33855, AT3G45320, AT5G02385, AT5G24570, AT3G12860, BAP2,
AT4G14615, NAC032, CYC1BAT, RGTA2, AT3G60420, PAP22, GSTU18, AT1G61880, ANNAT8, AT2G34820, AT1G05615, AT2G33850, AT5G16360, CID12, AT3G13857, AT1G66810, AT1G01630, AT2G41451, AT3G22600, OLEO4, FBA8, ABAP1, BI1, AT1G55760, AT2G19320,
MES19, AT5G18160, AT1G06135, GLP4, AT3G19235, AT1G73320, AT1G06148, AT3G52345, AT3G23370, AT1G28650, AT1G66920, AT4G27435, DIN9, HCF106, AT5G53700, KT1, AT2G34030, AT4G13263, AT1G72140, AT3G24210, AT5G25102, AT5G38396, AT5G11930, AT1G67520, LUL4,
AT3G10750, AT4G32924, AT1G03960, SWI1, AT2G20720, HRD, UMAMIT42, RLP21, AGL86, AT1G80580, AT5G37210, AT5G48500, AT4G05380, AT3G10590, AT5G37160, AT1G16680, AT5G57060, AT3G58250, AT4G24910, RIC2, AT1G69790, FUT11, AtIPCS3, AT5G17980, AT4G39840,
AT1G71940, AT3G52830, AT4G19460, AT1G07120, AT3G19480, RPS6, AT2G29800, SYTD, AT2G03010, SEOR1, MYB49, AT2G43240, ckl10, AT1G73770, AT3G54200, AT1G22750, AT4G25070, AT4G11910, RGP3, AT1G50100, UGD2, AT4G03175, AT5G41110, RIC3, TAF11b,
AT2G16730, AT4G34770, TPL, ACP4, BG5, GSTU25, AT2G20805, AT2G43610, EDA12, ANAC087, AT5G23550, ATRER1A, MES10, XLG2, BRH1, GAE3, AT5G47306, AT5G57345, AT4G10925, AT5G05910, AT2G27505, LHCB3, MKK8, HMA5, AT1G04720,
AT1G21990, UGT74D1, AT3G47610, AT1G78070, AT1G04380, RLP20, IRX9, AT2G23400, AT3G60560, AT3G44400, AT1G75900, AT4G34170, AT5G55980, IQD26, AT3G04250, NAP7, AT5G51470, AT3G47010, RABA1g, CPK29, AT1G27480, AT2G33300, AT3G63003, AT5G17350, AT3G49051,
AT5G65120, AT1G69470, cpHsc70-2, GPAT5, DUF4, AT2G46995, MEE27, AT1G32470, AT5G35740, AT1G14250, AT5G45020, AT4G08280, IQD3, AT2G32710, AT1G69990, UGP3, AT4G28650, BT1, MTM1, AT3G16350, RD2, AT1G01170, AT1G36070, RIC5, AT1G32700,
TTG2, BHLH32, AT1G01890, AT3G05810, AT5G57270, PUP16, AT4G09120, AT5G44562, RECA3, GGPS6, AT2G10450, AT2G22650, AT2G21550, PLL5, AT5G41750, KLCR1, AIRP2, AT1G65120, FRO8, AT3G20720, AT3G58450, ASD2, AT3G16600, BAG2, KEU,
AT5G64110, AT5G04267, AT2G19090, NF-YA10, SK21, ABCA6, CAMS1, IAA11, AT5G26080, MYB97, BLH11, AT4G34320, AT4G09100, ABCA11, AT1G63205, AT1G03520, AT5G07090, AT4G23900, PDLP7, AT4G21250, AT1G13755, BAM3, AT3G54190, AT2G38580, AT3G45252,
ACS7, NFD4, AT3G22072, AT1G80380, AT5G05900, AT3G45730, AT3G13690, AT3G05280, UBC29, AT4G28480, ROPGAP3, AT4G03580, AT1G10180, AT4G11590, AT1G74450, NDL3, AT1G18980, AT1G77750, AT5G42325, AT5G43390, AT3G43430, AT2G24420, MS2, AT1G63340, AT5G27310,
AT5G03450, AT5G56530, AT1G60545, AT1G13480, AT3G50910, AT1G30760, AT1G52680, AT5G42850, CPK25, AT3G54000, TGA7, AT4G03965, AT4G22960, AT1G73950, AT1G60240, DSS1(V), RUS2, GGH3, WNK9, AT1G44130, AT4G03010, SCPL34, FLA17, FY, CYP83B1,
GXM3, DYT1, BGAL17, AT4G20430, AT5G60335, MDAR1, AT3G05950, AT3G23175, AT1G66660, AT3G63290, AT1G20550, AT2G18890, GSTF12, AT4G25845, AT5G20260, PRD3, AT4G01810, TUB4, AT5G24040, AT2G01870, AT3G22620, CYCP4;3, PRX52, AT4G29920, AT4G14190,
AT5G48560, AT1G02550, AT3G27210, AT2G18900, AT3G05910, AT4G36680, AT3G58410, AT5G15520, AT1G77570, AT4G19400, CIPK21, AT3G26490, FRA1, DWA2, AT5G16880, AT5G46850, AT2G15130, ANX2, MIR822, AT1G33530, AT1G75170, AT1G51650, AT1G76892, CIPK17, AT5G52330,
ICL, AT3G14595, AT3G29635, AT1G43610, NAC073, AT1G03230, AT3G27090, AT2G03110, AT1G09150, AT3G58400, DRT101, AT2G43740, AT3G03773, hemf2, ARI10, THO1, AT3G59200, AT1G24420, AT1G73860, AT5G22210, AT5G60060, AT2G29860, ABCC10, NAC083, AT5G12280,
ML3, AT1G30350, AT2G39040, AT3G28830, MIR416, AT3G11770, CYP89A6, AT4G09130, ZFP11, AT1G68470, GAD5, LAC7, AT5G63690, AT5G18090, AT3G10526, AT3G28510, AT3G58330, AT5G61550, AT4G08360, RAD5, CDKC;1, LCR50, PCAP1, CHI, AT1G53366,
AATP1, AT3G61930, AT5G33370, AT2G25050, AT3G56350, AT1G80745, AT1G30190, AT3G50674, AT3G09510, AT1G11230, CRTISO, AT1G13750, AT1G02540, HEMA3, AT1G11860, AT1G67238, AT3G44765, UXS5, AT5G45630, AT2G40200, NATA1, AT5G06450, AT5G65305, IAA20, AT5G15640,
AT3G19310, AT1G27050, AT1G65150, AT1G55930, AT5G10210, AT3G56160, NAKR3, AT2G14500, AT3G48070, TCH2, AT5G20610, MEF18, AT4G34215, AT1G71410, ATPMEPCRD, AT3G53400, AT1G26916, AT1G15800, AT3G23360, GH9A1, AT5G14700, AT1G50070, AT3G45500, VOZ2, PTAC16,
SK13, 5PTase12, AT1G72180, AT3G25430, DEP, CRK5, AT1G47885, AT4G16530, AT1G50790, AT3G06090, AT5G49350, AT2G24380, AT2G19410, AT5G38000, STP6, AT2G44930, AT4G30310, FAP3, AT1G32910, AT5G44950, AT3G29431, ORP4B, AT5G63020, PAHX, AT3G42180,
TY1, AT5G48657, AT5G52410, IRX1, AT3G03130, AT5G59960, AT2G48075, SmD3, AT3G03626, EDD1, MGP4, AT1G66930, emb1473, SCRL27, PUB54, TRM30, ARF16, RALF23, AT1G61095, PDE247, AT2G01175, AT4G30330, AT1G78150, AT1G03740, AT2G03380,
NAT7, Phox3, AT1G80245, AT5G11490, AT1G04680, AT5G51890, AT4G13100, AT5G11820, AT3G14510, AT2G40400, AT4G10430, SKS1, AT5G39450, SCPL7, AT5G14510, AT5G22660, AT5G67540, UGT74B1, AT5G11600, AT5G44360, CYP709B2, AT5G60610, TES, MYB99, ASAT1,
AT4G15820, ABCA12, AT3G07190, AT1G52430, AT1G68200, AT5G02090, ARPC1A, CDT1B, AT1G49390, AT3G54040, HMA2, AT5G38250, ST2A, AT3G50990, CYP710A3, AT2G21510, AT3G27680, AT1G06923, AT5G35050, AT5G58720, AT4G34930, AT4G21300, AT3G23770, emb2170, AT3G07570,
AT3G23460, AT5G51260, CSLB02, AT2G07213, AT1G21340, MLO13, AT4G11690, AT1G34070, AT1G16705, CLE9, AT4G10010, AT1G12320, AT2G42180, AT2G18360, AT1G55210, AGD8, AT3G01060, AT1G57860, RHL41, AT5G49780, AT3G11350, AT1G15810, MIR160c, AT5G11325, AT2G06908,
NAC023, AT1G53180, AGL101, AT4G30040, ADF6, CYP706A7, AT5G44550, AT2G21480, AT1G49730, AT1G28260, HGO, AT1G45238, ABR1, AT5G08390, CNGC15, AT4G33985, AT3G22440, GSTF7, AT4G26310, AT5G10695, AT2G41780, BUB3.1, AT5G60140, ARF1, AT5G48690,
AT4G26375, AT1G13380, PSF2, CER7, AT1G19020, AT1G22860, FDM3, AIRP1, AT4G23330, MIR834, ABCI9, AT4G32140, PTEN1, AT5G19060, SPPL5, CXE20, APC1, AT5G16285, AT4G31660, GLR2.4, AT1G49560, UGE1, AT3G12502, AT5G02000, AT1G71780,
AT1G20120, AT1G01390, AT4G00030, AT2G04850, CRR6, AT4G17260, ARI9, CYP86A2, GSTU2, AT1G48510, SHOT1, AT2G25330, AT3G18120, AT1G18490, GRP5, AT1G53633, AT2G01920, AT5G57760, PTAC3, AT3G46930, AT3G20850, AT1G27090, XSP1, CRF8, SCAMP4,
HSBP, AT4G15810, GPAT1, CB5-C, AKR4C8, AT1G58122, AT1G58120, AT5G56400, AT5G11480, AT3G60050, GATL4, ATTPPA, AT3G43940, AT1G69570, AT5G51840, GSTU22, VAG2, TBL14, GUT15, PBL1, AT1G49990, AT5G66790, AT3G21130, AT4G08351, AT4G02310,
SAUR26, BIGYIN, AT2G41150, PIRL4, AT1G03670, AT2G37150, TET14, AT3G57460, AT1G43666, AT2G12170, AT4G34560, AUR3, AT1G74545, GLN1;4, AT1G55040, TBP1, AT2G33710, AT2G31725, RAN-1, AT2G04845, AT1G53282, CHX14, AT3G04550, PP2-A3, LEA7,
GPX2, AGD15, LpxD1, AT3G57030, DBE1, AT5G39390, AT5G42223, NMT1, AT1G76770, AT5G19860, AT3G06270, AT1G62820, AT4G20200, AT5G39380, RPP27, AT1G04340, HB23, AT1G10190, PGSIP1, AT5G01881, UNE5, AT3G01010, FAP1, AT4G28430, ROPGEF10,
AT1G42980, UBP18, AT1G52910, AT3G29830, XIE, AT1G50680, EIR1, SIP1, RUG3, UGE2, LCL1, AT3G21650, CLL1, AT4G18905, AT4G04690, ACLA-2, RCD1, ENODL16, AT3G04270, KLCR3, AT1G11970, AT2G28810, AT5G19670, AT5G04160, AT3G52285,
ERD9, SNX2b, DREB2A, AT1G72500, COPT5, AT2G42480, AT1G62970, AT1G68820, AT1G71370, OFP6, AT1G74460, CLE1, AT5G65320, SLAH1, AT5G25470, AT3G08520, AT5G10590, AT3G60080, AT2G35900, AT3G11740, AT1G65342, CPK14, AT2G18465, AT2G36540, CPK26,
AT1G53070, ARI14, AT3G46800, GUT2, AT5G58120, UBP6, SR30, AT1G78520, NRAMP6, TDX, AT3G20220, AT4G38100, EBS3, AT1G61200, AT5G44990, AT1G29025, AT1G66940, GATA1, AT3G54804, AT5G52990, CYP702A3, ATL63, AT2G37540, MIR426, AT5G54365,
SK7, ARFA1D, AT5G26100, PANC, FOLB2, ENO1, BLT, ICK1, AT2G38150, AT2G45750, AT1G76290, AT5G22788, AT1G71280, AT3G19230, AT3G25590, MLP-300B, MIR319a, UXS6, AT5G57410, GRH1, AT3G61389, PAL1, MEE66, AT1G47280, AT5G44400,
AT5G42570, AT5G52680, UGT85A4, AT2G38690, IQD30, AT1G21528, AT4G18230, AT3G24535, AT1G67000, AT1G80150, AT3G57850, AT1G18486, RPS5, MPK16, AT5G55893, AT1G29240, AT1G66855, AT5G38930, AT5G52430, PHB5, LHY, AT2G20760, AT5G18130, RTFL11, ACR8,
AT1G22430, MAN1, AT4G38650, AT5G26731, AT4G17210, COBL10, AT4G31170, AT1G62130, AT1G59860, AT1G64300, AT4G34330, AT5G67410, AT3G63050, AT4G32790, MIR399c, AT1G12855, ATL43, AT3G27390, AT1G78990, AT1G53815, HSL1, PLSP1, AT5G26330, AT3G43180, AT1G21470,
TET13, BG3, AT5G05795, VAT1, AT1G80720, AT5G33421, AT3G47020, AT1G62981, AT3G20898, AT4G33970, RS2Z32, AT5G54130, AT1G48230, APK2B, CYP705A33, PRA1.B4, AT5G58740, AT1G30680, DUR, OTP80, AT3G49744, AT1G02650, ABCI12, HON4, AT5G19580
